Organism: Mus musculus (genes given as human orthologs)
Source: Harmonizome dataset MPO Gene-Phenotype Associations
Set type: phenotype
Association: gene-phenotype associations from phenotyping studies of knockout mice
Measurement: association by various assays depending on phenotype

Genes (9):
AP3B1, BLOC1S3, HPS1, HPS5, KIT, KITLG, LYST, MC1R, MITF

Set: decreased ear pigmentation
visually detectable dilution of pigment present in the outer ear (Mammalian Phenotype Ontology, MP_0011279)
Link: http://www.informatics.jax.org/searches/Phat.cgi?id=MP:0011279
